Organism: Dictyostelium discoideum
Source: Gene Ontology annotations
Aspect: molecular function
Evidence codes: IBA biological aspect of ancestor; IEA electronic annotation

Genes annotated directly (1):
- DDB_G0267546 (hypothetical protein): enables, IEA; IBA

GO term: thiamine diphosphokinase activity
Catalysis of the reaction: ATP + thiamine = AMP + thiamine diphosphate.
Identifier: GO:0004788
Synonyms: thiamin diphosphokinase activity; thiamin pyrophosphokinase activity; thiamine pyrophosphokinase activity
Parent terms: is a diphosphotransferase activity
